# RAB3B

Organism: Homo sapiens
Source: Enrichr library BioPlex 2017
Set type: proteins that physically interact with the named protein or belong to its complex
Resource: http://bioplex.hms.harvard.edu/

Genes (14):
- SLC15A1 (solute carrier family 15 member 1)
- RAB3A (RAB3A, member RAS oncogene family)
- NUFIP1 (nuclear FMR1 interacting protein 1)
- SLC5A8 (solute carrier family 5 member 8)
- RAET1E (retinoic acid early transcript 1E)
- APLNR (apelin receptor)
- IL13RA2 (interleukin 13 receptor subunit alpha 2)
- TGOLN2 (trans-golgi network protein 2)
- IL12A (interleukin 12A)
- GRPR (gastrin releasing peptide receptor)
- CNDP1 (carnosine dipeptidase 1)
- LAMP3 (lysosome associated membrane protein 3)
- CHRM4 (cholinergic receptor muscarinic 4)
- MAS1 (MAS1 proto-oncogene, G protein-coupled receptor)
